# midbrain (part 3 of 5)

Organism: Danio rerio
Source: Alliance of Genome Resources curated wild-type expression
Aspect: zebrafish anatomy
Further genes annotated only to more specific terms: 1010

The brain region between the forebrain anteriorly and the hindbrain posteriorly, including the tectum dorsally and the midbrain tegmentum ventrally.

Genes expressed here, continued:
- nhp2: (Pharyngula:Prim-5, RNA in situ); (Segmentation:26+ somites, RNA in situ); 2 more
- stox1: (Segmentation:20-25 somites, RNA in situ); (Segmentation:26+ somites, RNA in situ); 1 more
- notch3: (Pharyngula:Prim-5, RNA in situ) PMID:29276941
- marchf5: (Segmentation:14-19 somites, RNA in situ) PMID:31910335
- slit1a: (Segmentation:26+ somites, RNA in situ) PMID:18061159; (Segmentation:20-25 somites, RNA in situ) PMID:18061159; 1 more
- exosc4: (Segmentation:14-19 somites, RNA in situ)
- txndc12: (Pharyngula:Prim-5, RNA in situ) PMID:30359749
- znf143a (zinc finger protein 143a): (Pharyngula:Prim-5, RNA in situ) PMID:31969120
- amotl2a: (Hatching:Long-pec, RNA in situ); (Pharyngula:High-pec, RNA in situ)
- znf536: (Pharyngula:Prim-25, RNA in situ); (Segmentation:14-19 somites, RNA in situ); 6 more
- kif5aa: (Segmentation:14-19 somites, RNA in situ)
- anxa13l: (Larval:Day 5, RNA in situ)
- her4.5: (Pharyngula:Prim-25, RNA in situ); (Hatching:Long-pec, RNA in situ); 6 more
- lrrtm1: (Larval:Day 4, RNA in situ) PMID:19765300
- sb:cb8: (Segmentation:20-25 somites, RNA in situ); (Pharyngula:Prim-5, RNA in situ); 1 more
- zgc:113054: (Segmentation:20-25 somites, RNA in situ); (Segmentation:14-19 somites, RNA in situ); 6 more
- irx1b: (Segmentation:20-25 somites, RNA in situ) PMID:16611693; (Segmentation:20-25 somites, RNA in situ) PMID:16217788; 5 more
- adgrl3.1: (Hatching:Long-pec, RNA in situ) PMID:27692237; (Pharyngula:Prim-25, RNA in situ) PMID:27692237
- sp8b: (Pharyngula:Prim-5, RNA in situ) PMID:38850245; (Segmentation:14-19 somites, RNA in situ)
- dyrk1ab: (Larval:Day 5, RNA in situ) PMID:34090874; (Larval:Protruding-mouth, RNA in situ) PMID:31043432; 2 more
- gabrr1: (Larval:Day 5, RNA in situ) PMID:33737538
- sh3gl2a: (Segmentation:14-19 somites, RNA in situ)
- wdr12: (Segmentation:14-19 somites, RNA in situ); (Segmentation:20-25 somites, RNA in situ); 4 more
- kif2a: (Hatching:Long-pec, RNA in situ) PMID:34404749
- ccnf: (Hatching:Long-pec, RNA in situ); (Pharyngula:High-pec, RNA in situ)
- flot1b: (Pharyngula:Prim-25, RNA in situ); (Pharyngula:Prim-15, RNA in situ); 2 more
- ucn3l: (Hatching:Long-pec, RNA in situ) PMID:20533356
- ccnjl: (Segmentation:26+ somites, RNA in situ); (Segmentation:20-25 somites, RNA in situ); 1 more
- clstn2a: (Hatching:Long-pec, RNA in situ) PMID:25463516
- im:7159184: (Segmentation:20-25 somites, RNA in situ); (Pharyngula:Prim-5, RNA in situ); 5 more
- pa2g4a: (Pharyngula:Prim-25, RNA in situ); (Pharyngula:High-pec, RNA in situ); 6 more
- casp3a: (Larval:Day 4, RNA in situ) PMID:29791492; (Pharyngula:Prim-5, RNA in situ) PMID:29791492; 2 more
- heatr1: (Pharyngula:Prim-5, RNA in situ) PMID:16531401; (Segmentation:14-19 somites, RNA in situ) PMID:16531401; 1 more
- foxb1b: (Segmentation:14-19 somites, RNA in situ); (Segmentation:20-25 somites, RNA in situ); 6 more
- islr2: (Pharyngula:Prim-5, RNA in situ) PMID:19765300; (Pharyngula:Prim-15, RNA in situ) PMID:19765300
- dusp6: (Adult, RNA in situ) PMID:18666124
- im:7140566: (Segmentation:26+ somites, RNA in situ); (Segmentation:14-19 somites, RNA in situ); 2 more
- id2a: (Hatching:Long-pec, RNA in situ) PMID:16252281; (Hatching:Long-pec, RNA in situ); 4 more
- ephb4a: (Hatching:Long-pec, RNA in situ); (Segmentation:20-25 somites, RNA in situ); 6 more
- mir133b: (Pharyngula:Prim-5, RNA in situ) PMID:23285158; (Hatching:Long-pec, RNA in situ) PMID:23285158
- galcb: (Pharyngula:Prim-5, RNA in situ) PMID:24463171
- gabrg2: (Larval:Day 5, RNA in situ) PMID:33737538
- sb:cb307: (Segmentation:26+ somites, RNA in situ); (Segmentation:20-25 somites, RNA in situ); 1 more
- dbx1a: (Pharyngula:Prim-5, RNA in situ) PMID:25212830; (Pharyngula:Prim-5, RNA in situ); 4 more
- chl1a: (Pharyngula:Prim-5, RNA in situ) PMID:32902807; (Hatching:Long-pec, RNA in situ) PMID:32902807; 1 more
- crb1: (Hatching:Long-pec, RNA in situ) PMID:16713951
- jag2b: (Segmentation:14-19 somites, RNA in situ); (Pharyngula:Prim-5, RNA in situ) PMID:15830385; 1 more
- bhlhe41: (Pharyngula:Prim-15, RNA in situ) PMID:19578937; (Segmentation:26+ somites, RNA in situ) PMID:19578937
- zic1: (Pharyngula:High-pec, RNA in situ); (Pharyngula:Prim-5, RNA in situ) PMID:18191121; 12 more
- rufy3: (Pharyngula:High-pec, RNA in situ); (Hatching:Long-pec, RNA in situ)
- mtfr2: (Pharyngula:Prim-5, RNA in situ); (Segmentation:26+ somites, RNA in situ); 3 more
- greb1: (Segmentation:20-25 somites, RNA in situ) PMID:28606834; (Pharyngula:Prim-5, RNA in situ) PMID:28606834; 2 more
- ucp3: (Adult, RNA in situ) PMID:21464954
- ptgs2b: (Larval:Days 7-13, RNA in situ)
- mafaa (MAF bZIP transcription factor Aa): (Pharyngula:High-pec, RNA in situ); (Hatching:Long-pec, RNA in situ)
- sox21a: (Segmentation:14-19 somites, RNA in situ)
- ect2: (Hatching:Long-pec, RNA in situ) PMID:24198278
- mapk15: (Pharyngula:High-pec, RNA in situ); (Hatching:Long-pec, RNA in situ)
- crlf3: (Larval:Day 4, RNA in situ) PMID:35795682; (Pharyngula:Prim-5, RNA in situ)
- pth2ra: (Larval:Protruding-mouth, RNA in situ) PMID:21880859; (Hatching:Long-pec, RNA in situ) PMID:21880859; 1 more
- nrip1b: (Segmentation:14-19 somites, RNA in situ)
- crb2a: (Hatching:Long-pec, RNA in situ) PMID:16713951
- wdr81: (Hatching:Long-pec, RNA in situ) PMID:27390838
- gabrg3: (Larval:Day 5, RNA in situ) PMID:33737538
- hk2: (Segmentation:14-19 somites, RNA in situ)
- sox2 (SRY-box transcription factor 2): (Hatching:Long-pec, RNA in situ); (Pharyngula:Prim-5, RNA in situ); 8 more
- naa15a (N-alpha-acetyltransferase 15, NatA auxiliary subunit a): (Segmentation:14-19 somites, RNA in situ) PMID:30502388; (Pharyngula:Prim-5, RNA in situ) PMID:30502388
- igf2r: (Larval:Protruding-mouth, RNA in situ) PMID:16411117; (Pharyngula:Prim-5, RNA in situ) PMID:16411117; 2 more
- si:ch73-364h19.1: (Segmentation:14-19 somites, RNA in situ)
- gnb3a: (Pharyngula:High-pec, RNA in situ); (Hatching:Long-pec, RNA in situ)
- valopa: (Larval:Day 4, RNA in situ) PMID:18036148; (Larval:Protruding-mouth, RNA in situ) PMID:18036148
- prps1a: (Segmentation:14-19 somites, RNA in situ)
- npb: (Segmentation:14-19 somites, RNA in situ)
- irak4: (Segmentation:26+ somites, RNA in situ) PMID:15829296
- cenpw: (Pharyngula:Prim-5, RNA in situ) PMID:21838932
- ly97.2: (Hatching:Long-pec, RNA in situ) PMID:30149151; (Pharyngula:Prim-5, RNA in situ) PMID:30149151
- prr12a: (Pharyngula:Prim-5, RNA in situ) PMID:38674426; (Larval:Protruding-mouth, RNA in situ) PMID:38674426
- cox5aa (cytochrome c oxidase subunit 5Aa): (Segmentation:14-19 somites, RNA in situ)
- fmn2b: (Larval:Day 4, RNA in situ) PMID:34193512; (Hatching:Long-pec, RNA in situ) PMID:34193512
- aldocb: (Pharyngula:Prim-25, RNA in situ)
- glceb: (Pharyngula:Prim-25, RNA in situ) PMID:17195182; (Segmentation:14-19 somites, RNA in situ) PMID:17195182; 2 more
- epha4a: (Pharyngula:High-pec, RNA in situ); (Segmentation:26+ somites, RNA in situ); 8 more
- tmem200a: (Larval:Day 5, RNA in situ); (Pharyngula:Prim-15, RNA in situ); 3 more
- rspo1: (Larval:Day 5, RNA in situ); (Pharyngula:Prim-15, RNA in situ); 3 more
- ldlra: (Adult, RNA in situ) PMID:39551948
- reln: (Hatching:Long-pec, RNA in situ) PMID:22364494; (Larval:Protruding-mouth, RNA in situ) PMID:22364494
- dhx8: (Larval:Day 5, RNA in situ) PMID:22411201
- egr1: (Larval:Protruding-mouth, RNA in situ); (Pharyngula:Prim-25, RNA in situ); 2 more
- robo1 (roundabout, axon guidance receptor, homolog 1 (Drosophila)): (Segmentation:26+ somites, RNA in situ) PMID:18061159
- setb: (Hatching:Long-pec, RNA in situ)
- vsx2: (Pharyngula:Prim-5, RNA in situ) PMID:12947416
- trpc5a: (Larval:Day 5, RNA in situ) PMID:24038627
- sall4: (Pharyngula:Prim-5, RNA in situ); (Pharyngula:Prim-5, RNA in situ) PMID:38850245; 4 more
- crybg1b: (Hatching:Long-pec, RNA in situ); (Pharyngula:Prim-15, RNA in situ); 5 more
- pno1: (Segmentation:26+ somites, RNA in situ); (Segmentation:20-25 somites, RNA in situ); 2 more
- scube1: (Segmentation:26+ somites, RNA in situ) PMID:22609552
- irx4a: (Segmentation:14-19 somites, RNA in situ) PMID:16217788; (Pharyngula:Prim-15, RNA in situ) PMID:21556064; 5 more
- id:ibd2009: (Pharyngula:Prim-5, RNA in situ)
- hey2: (Segmentation:14-19 somites, RNA in situ)
- sox10: (Hatching:Long-pec, RNA in situ) PMID:16291787; (Segmentation:14-19 somites, RNA in situ) PMID:32555736
- apc: (Pharyngula:High-pec, RNA in situ); (Hatching:Long-pec, RNA in situ)
- esrra: (Hatching:Long-pec, RNA in situ); (Pharyngula:High-pec, RNA in situ)
- tle3a: (Segmentation:14-19 somites, RNA in situ)
- ywhaqb: (Segmentation:14-19 somites, RNA in situ) PMID:17127101
- robo2: (Larval:Day 4, RNA in situ) PMID:19765300
- mn1b: (Segmentation:14-19 somites, RNA in situ)
- adgrv1: (Pharyngula:Prim-5, RNA in situ) PMID:15979825
- ntn1a: (Pharyngula:Prim-5, RNA in situ) PMID:10207138
- rasgef1ba: (Hatching:Long-pec, RNA in situ); (Pharyngula:Prim-25, RNA in situ); 2 more
- pitpnc1a: (Pharyngula:Prim-5, RNA in situ) PMID:30089250; (Hatching:Long-pec, RNA in situ) PMID:30089250
- ttll10: (Pharyngula:High-pec, RNA in situ); (Hatching:Long-pec, RNA in situ)
- penkb: (Pharyngula:High-pec, RNA in situ); (Segmentation:20-25 somites, RNA in situ); 6 more
- fbxl14b: (Pharyngula:Prim-5, RNA in situ) PMID:19439512
- meis2a: (Segmentation:14-19 somites, RNA in situ); (Segmentation:26+ somites, RNA in situ); 7 more
- mapta: (Hatching:Long-pec, RNA in situ) PMID:30165106; (Larval:Day 4, RNA in situ) PMID:30165106; 2 more
- wdhd1: (Pharyngula:Prim-5, RNA in situ) PMID:38850245
- fgfr1b: (Segmentation:26+ somites, RNA in situ); (Pharyngula:Prim-5, RNA in situ) PMID:19733072; 2 more
- rxfp3.3b: (Hatching:Long-pec, RNA in situ) PMID:25384467
- myl2a: (Pharyngula:Prim-5, RNA in situ) PMID:29738878
- siah2l: (Hatching:Long-pec, RNA in situ) PMID:12915316; (Larval:Protruding-mouth, RNA in situ) PMID:12915316
- mre11a: (Segmentation:14-19 somites, RNA in situ)
- robo4: (Pharyngula:Prim-5, RNA in situ) PMID:17708418; (Hatching:Long-pec, RNA in situ) PMID:17708418; 3 more
- irx7: (Segmentation:10-13 somites, RNA in situ) PMID:16217788
- atic: (Pharyngula:Prim-15, RNA in situ); (Segmentation:14-19 somites, RNA in situ); 6 more
- tsga10: (Pharyngula:Prim-15, RNA in situ) PMID:32149372; (Segmentation:14-19 somites, RNA in situ) PMID:32149372; 1 more
- syn2b: (Pharyngula:Prim-15, RNA in situ) PMID:25239370; (Pharyngula:Prim-15, RNA in situ) PMID:24218366
- ppargc1a (peroxisome proliferator-activated receptor gamma, coactivator 1 alpha): (Pharyngula:High-pec, RNA in situ); (Larval:Day 5, RNA in situ); 1 more
- ppp3ca: (Larval:Protruding-mouth, RNA in situ) PMID:20652955; (Pharyngula:Prim-5, RNA in situ) PMID:20652955
- m6pr: (Pharyngula:Prim-5, RNA in situ) PMID:16411117; (Hatching:Long-pec, RNA in situ) PMID:16411117; 2 more
- lrp2a: (Pharyngula:Prim-15, immunohistochemistry) PMID:11964399
- foxd7: (Larval:Protruding-mouth, RNA in situ) PMID:31917260; (Hatching:Long-pec, RNA in situ) PMID:31917260; 2 more
- irx5b: (Segmentation:14-19 somites, RNA in situ) PMID:16217788; (Hatching:Long-pec, RNA in situ) PMID:16217788; 1 more
- adgra3: (Pharyngula:Prim-5, RNA in situ) PMID:23821037
- znf804a: (Pharyngula:Prim-5, RNA in situ) PMID:38850245
- efhc1: (Pharyngula:Prim-25, RNA in situ); (Pharyngula:Prim-5, RNA in situ); 5 more
- zfhx3b: (Segmentation:26+ somites, RNA in situ); (Segmentation:20-25 somites, RNA in situ); 3 more
- ccnd1: (Segmentation:14-19 somites, RNA in situ); (Larval:Protruding-mouth, RNA in situ) PMID:32703943; 2 more
- rybpa: (Segmentation:26+ somites, RNA in situ); (Pharyngula:Prim-5, RNA in situ); 1 more
- gabra1 (gamma-aminobutyric acid type A receptor subunit alpha1): (Larval:Day 5, RNA in situ) PMID:33737538; (Hatching:Long-pec, RNA in situ) PMID:32205311; 1 more
- eif6: (Segmentation:14-19 somites, RNA in situ)
- gabrb2a: (Larval:Day 5, RNA in situ) PMID:33737538
- rsph9: (Segmentation:10-13 somites, RNA in situ) PMID:27687975; (Pharyngula:Prim-5, immunohistochemistry) PMID:27687975
- calm1a: (Segmentation:26+ somites, RNA in situ); (Pharyngula:Prim-15, RNA in situ); 5 more
- slc25a14: (Adult, RNA in situ) PMID:21464954
- tmem230a: (Segmentation:14-19 somites, RNA in situ) PMID:28542953
- akap1b: (Segmentation:14-19 somites, RNA in situ)
- trim46a: (Segmentation:14-19 somites, RNA in situ) PMID:33717417; (Pharyngula:Prim-5, RNA in situ) PMID:33717417
- cabp7a: (Larval:Day 5, RNA in situ) PMID:23341937
- nherf1a (NHERF family PDZ scaffold protein 1a): (Segmentation:14-19 somites, RNA in situ)
- pitx2: (Pharyngula:High-pec, RNA in situ) PMID:18486365; (Hatching:Pec-fin, RNA in situ) PMID:18486365; 8 more
- cxcl14: (Segmentation:14-19 somites, RNA in situ)
- mctp2b: (Pharyngula:Prim-5, RNA in situ) PMID:32001375
- tardbpb: (Larval:Day 6, RNA in situ) PMID:17984093
- twist1a: (Segmentation:10-13 somites, RNA in situ) PMID:17567594; (Segmentation:5-9 somites, RNA in situ) PMID:17567594
- mab21l1: (Segmentation:26+ somites, RNA in situ); (Segmentation:20-25 somites, RNA in situ); 4 more
- fryb: (Segmentation:26+ somites, RNA in situ); (Pharyngula:High-pec, RNA in situ); 6 more
- tac3a: (Larval:Day 4, RNA in situ) PMID:22689988; (Larval:Protruding-mouth, RNA in situ) PMID:22689988; 3 more
- scube3: (Segmentation:26+ somites, RNA in situ) PMID:22609552
- im:7142864: (Segmentation:14-19 somites, RNA in situ)
- atp1a3a (ATPase Na+/K+ transporting subunit alpha 3a): (Segmentation:14-19 somites, RNA in situ)
- wnt7bb: (Pharyngula:Prim-25, RNA in situ) PMID:21300182; (Pharyngula:Prim-5, RNA in situ) PMID:26713625; 2 more
- syt9a: (Pharyngula:Prim-15, RNA in situ); (Pharyngula:Prim-25, RNA in situ)
- si:ch211-222l21.1: (Hatching:Long-pec, RNA in situ); (Pharyngula:Prim-25, RNA in situ)
- hmgb1a: (Pharyngula:Prim-25, RNA in situ); (Larval:Protruding-mouth, RNA in situ); 2 more
- pax7b: (Segmentation:14-19 somites, RNA in situ) PMID:18417109
- msi2b: (Pharyngula:Prim-15, RNA in situ) PMID:24420905
- pcdh10b: (Pharyngula:Prim-25, RNA in situ); (Pharyngula:Prim-5, RNA in situ); 5 more
- endouc: (Pharyngula:Prim-25, RNA in situ) PMID:28610924; (Hatching:Long-pec, RNA in situ) PMID:28610924; 3 more
- wnt3a: (Segmentation:14-19 somites, RNA in situ) PMID:15944182; (Segmentation:14-19 somites, RNA in situ) PMID:19452545; 5 more
- c1qbp: (Segmentation:14-19 somites, RNA in situ)
- tbc1d10aa (TBC1 domain family, member 10Aa): (Larval:Day 5, RNA in situ) PMID:34843939; (Hatching:Long-pec, RNA in situ) PMID:34843939; 3 more
- ccng2: (Segmentation:14-19 somites, RNA in situ)
- zfp36l1a: (Segmentation:20-25 somites, RNA in situ); (Pharyngula:High-pec, RNA in situ); 5 more
- gfi1ab: (Adult, RNA in situ) PMID:19646228
- evx1: (Segmentation:14-19 somites, RNA in situ) PMID:11091087; (Segmentation:14-19 somites, RNA in situ)
- vars1: (Pharyngula:Prim-25, RNA in situ) PMID:30755616; (Segmentation:14-19 somites, RNA in situ) PMID:30755616; 4 more
- sox9b: (Segmentation:14-19 somites, RNA in situ) PMID:32555736; (Segmentation:10-13 somites, RNA in situ) PMID:22295061
- nkx2.2a: (Pharyngula:Prim-15, RNA in situ) PMID:20122919; (Pharyngula:Prim-15, RNA in situ) PMID:7600991; 14 more
- gpc5a: (Pharyngula:Prim-5, RNA in situ) PMID:24244720; (Segmentation:20-25 somites, RNA in situ) PMID:24244720
- sgcd: (Larval:Protruding-mouth, RNA in situ) PMID:16650823; (Larval:Day 5, RNA in situ) PMID:16650823
- mef2aa: (Hatching:Long-pec, RNA in situ) PMID:20652955; (Larval:Protruding-mouth, RNA in situ) PMID:20652955
- hells (helicase, lymphoid specific): (Pharyngula:High-pec, RNA in situ); (Hatching:Long-pec, RNA in situ); 1 more
- phlda3: (Segmentation:20-25 somites, RNA in situ) PMID:19442542
- erbb4a (erb-b2 receptor tyrosine kinase 4a): (Hatching:Long-pec, RNA in situ) PMID:30165106; (Larval:Protruding-mouth, RNA in situ) PMID:30165106; 1 more
- grm6a: (Larval:Day 5, RNA in situ) PMID:22523578
- chpf2: (Pharyngula:Prim-5, RNA in situ) PMID:23703795
- igfbp5b: (Larval:Day 5, RNA in situ)
- casp8: (Larval:Day 4, RNA in situ) PMID:29791492; (Larval:Day 4, RT-PCR) PMID:29791492; 5 more
- olig2: (Hatching:Long-pec, RNA in situ) PMID:41097006; (Larval:Day 5, RNA in situ) PMID:41097006; 2 more
- igf2a: (Hatching:Long-pec, RNA in situ) PMID:24929032; (Pharyngula:Prim-5, RNA in situ) PMID:24929032; 1 more
- zgc:77225: (Pharyngula:Prim-5, RNA in situ); (Segmentation:14-19 somites, RNA in situ)
- gabrr2b: (Larval:Day 5, RNA in situ) PMID:33737538
- gfra1a: (Hatching:Long-pec, RNA in situ) PMID:14660438
- gabrz: (Larval:Day 5, RNA in situ) PMID:33737538
- nop16: (Segmentation:26+ somites, RNA in situ); (Segmentation:14-19 somites, RNA in situ); 2 more
- pax6a: (Pharyngula:High-pec, RNA in situ); (Segmentation:10-13 somites, RNA in situ) PMID:16545988; 3 more
- sox4a: (Pharyngula:Prim-15, RNA in situ); (Pharyngula:Prim-25, RNA in situ)
- ewsr1a: (Larval:Protruding-mouth, RNA in situ) PMID:30165106; (Larval:Day 4, RNA in situ) PMID:30165106; 1 more
- irx5a (iroquois homeobox 5a): (Segmentation:26+ somites, RNA in situ); (Pharyngula:Prim-5, RNA in situ) PMID:16024824; 13 more
- tjp2a: (Larval:Day 4, RNA in situ) PMID:17632043
- smurf1: (Segmentation:14-19 somites, RNA in situ)
- pvrl2l: (Pharyngula:Prim-25, RNA in situ); (Pharyngula:Prim-15, RNA in situ)
- gadd45ba: (Larval:Days 7-13, RNA in situ)
- meis2b: (Pharyngula:High-pec, RNA in situ); (Hatching:Long-pec, RNA in situ) PMID:20108322; 2 more
- eif3ja: (Segmentation:14-19 somites, RNA in situ)
- ktn1: (Segmentation:14-19 somites, RNA in situ)
- ets1 (ETS proto-oncogene 1, transcription factor): (Segmentation:14-19 somites, RNA in situ)
- ldlrap1a (low density lipoprotein receptor adaptor protein 1a): (Pharyngula:Prim-15, RNA in situ); (Pharyngula:Prim-25, RNA in situ); 6 more
- tnfaip8l2b: (Pharyngula:Prim-5, RNA in situ); (Pharyngula:Prim-25, RNA in situ); 6 more
- twist2: (Pharyngula:Prim-25, RNA in situ) PMID:17685477
- metap1: (Pharyngula:Prim-25, RNA in situ); (Segmentation:26+ somites, RNA in situ); 3 more
- dab1a: (Hatching:Long-pec, RNA in situ) PMID:16520940; (Pharyngula:Prim-15, RNA in situ) PMID:16520940
- nkx6-2: (Pharyngula:Prim-5, RNA in situ) PMID:23789101; (Pharyngula:Prim-5, RNA in situ) PMID:22265871; 1 more
- scn12aa: (Hatching:Long-pec, RNA in situ) PMID:16615064
- polr1a: (Segmentation:14-19 somites, RNA in situ)
- ogg1 (8-oxoguanine DNA glycosylase): (Pharyngula:Prim-5, RNA in situ) PMID:24075420; (Pharyngula:Prim-5, RNA in situ) PMID:23892003; 2 more
- psat1: (Segmentation:14-19 somites, RNA in situ)
- aplp1: (Pharyngula:Prim-5, RNA in situ) PMID:32576936
- kcnb1: (Larval:Day 6, immunohistochemistry) PMID:40332468
- scg3: (Pharyngula:High-pec, RNA in situ); (Hatching:Long-pec, RNA in situ); 2 more
- tacr1a: (Hatching:Long-pec, RNA in situ) PMID:23256992
- slitrk5a: (Hatching:Long-pec, RNA in situ) PMID:24123428
- dnajc5aa: (Pharyngula:Prim-5, RNA in situ); (Hatching:Long-pec, RNA in situ); 3 more
- sall1a: (Hatching:Long-pec, RNA in situ); (Pharyngula:Prim-5, RNA in situ) PMID:38850245; 4 more
- cybb: (Pharyngula:Prim-25, RNA in situ) PMID:26662995; (Pharyngula:Prim-5, RNA in situ) PMID:26662995; 1 more
- utp20: (Segmentation:26+ somites, RNA in situ); (Segmentation:20-25 somites, RNA in situ); 4 more
- pax5 (paired box 5): (Pharyngula:Prim-5, RNA in situ) PMID:9671580; (Segmentation:26+ somites, RNA in situ); 7 more
- th: (Larval:Protruding-mouth, RNA in situ) PMID:32623786; (Hatching:Long-pec, immunohistochemistry) PMID:21148001; 5 more
- pou3f2a: (Pharyngula:Prim-5, RNA in situ) PMID:26833329; (Pharyngula:Prim-5, RNA in situ); 1 more
- stub1: (Adult, RT-PCR) PMID:34630034
- ved: (Segmentation:14-19 somites, RNA in situ)
- stap2a: (Segmentation:26+ somites, RNA in situ); (Segmentation:20-25 somites, RNA in situ); 1 more
- gne: (Pharyngula:Prim-5, RNA in situ) PMID:24488768
- flrt1b: (Pharyngula:Prim-5, RNA in situ) PMID:19765300
- rgmb: (Pharyngula:Prim-15, RNA in situ); (Hatching:Long-pec, RNA in situ) PMID:21283739; 4 more
- fkbp1b: (Segmentation:14-19 somites, RNA in situ)
- serpini1: (Larval:Protruding-mouth, RNA in situ) PMID:19166982; (Hatching:Long-pec, RNA in situ) PMID:19166982
- cacnb4b: (Segmentation:14-19 somites, RNA in situ) PMID:18682574; (Pharyngula:Prim-5, RNA in situ) PMID:19035348
- wdr75: (Segmentation:14-19 somites, RNA in situ)
- otofa: (Larval:Day 5, RNA in situ) PMID:25582200
- sox11b: (Pharyngula:Prim-5, RNA in situ) PMID:10741422
- cercam: (Segmentation:26+ somites, RNA in situ); (Pharyngula:Prim-25, RNA in situ); 3 more
- pou3f3b: (Segmentation:14-19 somites, RNA in situ) PMID:1417821; (Pharyngula:Prim-5, RNA in situ) PMID:1417821; 1 more
- pafah1b1a: (Larval:Day 5, RNA in situ) PMID:19822223; (Pharyngula:Prim-5, RNA in situ) PMID:19822223; 2 more
- pdcd4a: (Pharyngula:Prim-5, RNA in situ); (Segmentation:20-25 somites, RNA in situ); 1 more
- msantd2 (Myb/SANT DNA binding domain containing 2): (Pharyngula:Prim-5, RNA in situ) PMID:35980103
- rbfox1: (Larval:Protruding-mouth, RNA in situ) PMID:38374212; (Larval:Day 5, RNA in situ) PMID:38374212; 5 more
- slc2a3a: (Larval:Protruding-mouth, RNA in situ) PMID:31507372; (Segmentation:26+ somites, RNA in situ) PMID:31507372; 4 more
- depdc5: (Pharyngula:Prim-15, RNA in situ) PMID:29861134; (Pharyngula:Prim-5, RNA in situ) PMID:29861134; 2 more
- pax3a: (Pharyngula:Prim-5, RNA in situ) PMID:24098141; (Pharyngula:Prim-5, RNA in situ) PMID:18417109
- pou3f1: (Pharyngula:Prim-25, RNA in situ); (Larval:Protruding-mouth, RNA in situ); 10 more
- pcdh7b (protocadherin 7b): (Segmentation:26+ somites, RNA in situ); (Pharyngula:Prim-15, RNA in situ); 3 more
- ddc: (Pharyngula:Prim-15, RNA in situ); (Pharyngula:High-pec, RNA in situ); 2 more
- csnk1db: (Pharyngula:Prim-25, RNA in situ) PMID:18064361; (Segmentation:14-19 somites, RNA in situ) PMID:18064361; 1 more
- dld: (Pharyngula:Prim-5, RNA in situ) PMID:29276941
- hcrtr2: (Hatching:Long-pec, RNA in situ) PMID:17182791
- atp1a3al: (Segmentation:14-19 somites, RNA in situ); (Segmentation:26+ somites, RNA in situ); 4 more
- stra6: (Segmentation:26+ somites, RNA in situ); (Pharyngula:High-pec, RNA in situ); 4 more
- pcdh18a: (Segmentation:10-13 somites, RNA in situ) PMID:18468594; (Segmentation:14-19 somites, RNA in situ) PMID:18468594; 3 more
- rcor2: (Pharyngula:High-pec, RNA in situ); (Hatching:Long-pec, RNA in situ)
- myo5aa (myosin VAa): (Segmentation:14-19 somites, RNA in situ) PMID:18078791
- farsb: (Segmentation:14-19 somites, RNA in situ)
- kcnip1b: (Hatching:Long-pec, RNA in situ); (Pharyngula:High-pec, RNA in situ); 5 more
- fgf4: (Pharyngula:Prim-5, RNA in situ)
- lap3: (Segmentation:14-19 somites, RNA in situ)
- dlx5a: (Segmentation:14-19 somites, RNA in situ) PMID:21148001
- olfm2a: (Hatching:Long-pec, RNA in situ) PMID:18037275
- bysl: (Segmentation:14-19 somites, RNA in situ)
- prph: (Larval:Protruding-mouth, RNA in situ) PMID:30165106; (Hatching:Long-pec, RNA in situ) PMID:30165106; 1 more
- otx1: (Segmentation:20-25 somites, RNA in situ); (Pharyngula:High-pec, RNA in situ); 13 more
- nlgn3b: (Hatching:Long-pec, RNA in situ) PMID:20063411; (Hatching:Long-pec, RNA in situ) PMID:20034102
- mbpa: (Larval:Day 4, RNA in situ) PMID:24262764; (Larval:Day 4, RNA in situ) PMID:12112375; 1 more
- si:ch211-170a17.1: (Pharyngula:Prim-25, RNA in situ); (Pharyngula:Prim-15, RNA in situ)
- zswim6: (Hatching:Long-pec, RNA in situ) PMID:25105228; (Pharyngula:Prim-5, RNA in situ) PMID:25105228
- lzts2a: (Pharyngula:Prim-5, RNA in situ) PMID:22057270; (Larval:Day 4, RNA in situ) PMID:22057270
- fstl1b: (Pharyngula:Prim-5, RNA in situ) PMID:18055165
- casp20: (Pharyngula:Prim-5, RNA in situ) PMID:29791492; (Larval:Day 4, RNA in situ) PMID:29791492
- rcc1: (Segmentation:14-19 somites, RNA in situ)
- im:7142667: (Segmentation:14-19 somites, RNA in situ)
- tjp3 (tight junction protein 3): (Larval:Day 4, RNA in situ) PMID:17632043
- snx15 (sorting nexin 15): (Segmentation:14-19 somites, RNA in situ)
- sema6a (sema domain, transmembrane domain (TM), and cytoplasmic domain, (semaphorin) 6A): (Pharyngula:Prim-5, RNA in situ) PMID:22330030; (Hatching:Long-pec, RNA in situ) PMID:22330030
- im:6912512: (Segmentation:14-19 somites, RNA in situ)
- tbc1d10b: (Larval:Days 7-13, RNA in situ) PMID:34843939; (Larval:Protruding-mouth, RNA in situ) PMID:34843939; 3 more
- immt: (Pharyngula:Prim-5, RNA in situ); (Segmentation:20-25 somites, RNA in situ); 4 more
- denr: (Pharyngula:Prim-25, RNA in situ); (Segmentation:26+ somites, RNA in situ); 5 more
- thrb: (Pharyngula:High-pec, RNA in situ); (Hatching:Long-pec, RNA in situ); 1 more
- capn5b: (Segmentation:14-19 somites, RNA in situ) PMID:30029251
- grin2db: (Hatching:Long-pec, RNA in situ) PMID:16123982
- ptch2: (Pharyngula:Prim-15, RNA in situ) PMID:20122919; (Pharyngula:Prim-5, RNA in situ) PMID:21115611; 2 more
- borcs8: (Hatching:Long-pec, RNA in situ) PMID:20652955; (Larval:Protruding-mouth, RNA in situ) PMID:20652955
- sulf1: (Segmentation:14-19 somites, RNA in situ) PMID:20981828; (Hatching:Pec-fin, RNA in situ) PMID:20981828; 2 more
- epb41l3b: (Pharyngula:Prim-5, RNA in situ) PMID:30286167
- hspb1 (heat shock protein family B (small) member 1): (Pharyngula:Prim-15, RNA in situ) PMID:18161059; (Pharyngula:High-pec, RNA in situ) PMID:18161059; 3 more
- grnb: (Pharyngula:Prim-5, RNA in situ) PMID:16277664
- aurkb: (Pharyngula:Prim-5, RNA in situ) PMID:38850245

Identifier: ZFA:0000128
Synonyms: mesencephalon
Parent terms: is a anatomical entity; is a multi-tissue structure; part of brain
Child terms with annotated genes: tectal ventricle (32); tegmentum (713); optic tectum (1431); torus longitudinalis (97); torus semicircularis (73); midbrain nucleus (73); region of the nucleus of the medial longitudinal fascicle (2); ventro-caudal cluster (21)
